protein O-linked glycosylation via mannose
Homo sapiens, Gene Ontology annotations

A glycoprotein biosynthetic process starting with the covalent linkage of a mannose via an alpha-glycosidic bond to the oxygen atom of a serine or threonine side chain in a protein, which can be further elongated with the sequential addition of sugar units resulting in the formation of a protein O-linked glycan.

Identifier: GO:0035269
Synonyms: protein amino acid O-linked mannosylation
Parent terms: is a protein O-linked glycosylation
Aspect: biological process
Evidence codes: IBA biological aspect of ancestor; IDA direct assay; IEA electronic annotation; IMP mutant phenotype; ISS sequence or structural similarity

Genes annotated directly (17):
- B4GAT1 (beta-1,4-glucuronyltransferase 1): involved in, IDA PMID:25279697; IDA PMID:25279699; IBA
- CRPPA (CDP-L-ribitol pyrophosphorylase A): involved in, IMP PMID:22522420; IMP PMID:22522421; IBA
- DPM1 (dolichyl-phosphate mannosyltransferase subunit 1, catalytic): involved in, IDA PMID:9535917
- DPM3 (dolichyl-phosphate mannosyltransferase subunit 3, regulatory): involved in, ISS
- FKRP (fukutin related protein): involved in, IMP PMID:25279699; IDA PMID:29477842; IBA
- FKTN (fukutin): involved in, IMP PMID:25279699; IDA PMID:29477842
- LARGE1 (LARGE xylosyl- and glucuronyltransferase 1): involved in, IDA PMID:22223806; IDA PMID:25138275; IDA PMID:25279697; IDA PMID:25279699; 2 more
- LARGE2 (LARGE xylosyl- and glucuronyltransferase 2): involved in, IDA PMID:25138275; IBA; IEA
- POMGNT2 (protein O-linked mannose N-acetylglucosaminyltransferase 2 (beta 1,4-)): involved in, ISS; IBA; IEA
- POMT1 (protein O-mannosyltransferase 1): involved in, IDA PMID:16698797; IMP PMID:28512129; IBA
- POMT2 (protein O-mannosyltransferase 2): involved in, IDA PMID:16698797; IMP PMID:28512129; IBA
- RXYLT1 (ribitol xylosyltransferase 1): involved in, IMP PMID:25279699; IDA PMID:27130732; IDA PMID:27733679; IDA PMID:29477842; 2 more
- TMEM260 (transmembrane protein 260): involved in, IEA
- TMTC1 (transmembrane O-mannosyltransferase targeting cadherins 1): involved in, IMP PMID:28973932; IBA
- TMTC2 (transmembrane O-mannosyltransferase targeting cadherins 2): involved in, IMP PMID:28973932; IBA
- TMTC3 (transmembrane O-mannosyltransferase targeting cadherins 3): involved in, IMP PMID:28973932; IBA
- TMTC4 (transmembrane O-mannosyltransferase targeting cadherins 4): involved in, IMP PMID:28973932; IBA

Complexes and other annotated entities (2):
- Fukutin-FKRP-TMEM5 multienzyme complex: involved in, IDA PMID:29477842
- POMT1-POMT2 O-mannosyltransferase complex: involved in, IDA PMID:16698797
